# SC-12340R (CDC2)

Organism: Homo sapiens
Source: Harmonizome dataset NURSA Protein Complexes
Set type: protein complex
Association: protein-protein complex associations by identification of protein in complex recovered using IP-MS
Measurement: protein complex by immuno-precipitation followed by mass spectrometry

Genes (89):
- CCT3 (chaperonin containing TCP1 subunit 3)
- HOXB4 (homeobox B4)
- EEF1A2 (eukaryotic translation elongation factor 1 alpha 2)
- FRMPD4 (FERM and PDZ domain containing 4)
- HRNR (hornerin)
- DSG1 (desmoglein 1)
- ZSWIM9 (zinc finger SWIM-type containing 9)
- TUBA3E (tubulin alpha 3e)
- HSPA1B (heat shock protein family A (Hsp70) member 1B)
- ZNF208 (zinc finger protein 208)
- MAP3K4 (mitogen-activated protein kinase kinase kinase 4)
- GALNT10 (polypeptide N-acetylgalactosaminyltransferase 10)
- CFAP57 (cilia and flagella associated protein 57)
- TUBB2A (tubulin beta 2A class IIa)
- CALM1 (calmodulin 1)
- PARVB (parvin beta)
- ANXA2 (annexin A2)
- CAMK2G (calcium/calmodulin dependent protein kinase II gamma)
- ACTG1 (actin gamma 1)
- PKP1 (plakophilin 1)
- CSTA (cystatin A)
- EEF1A1 (eukaryotic translation elongation factor 1 alpha 1)
- JUP (junction plakoglobin)
- TUBB6 (tubulin beta 6 class V)
- DCD (dermcidin)
- UBQLN4 (ubiquilin 4)
- PIAS2 (protein inhibitor of activated STAT 2)
- EEF1G (eukaryotic translation elongation factor 1 gamma)
- RAB33B (RAB33B, member RAS oncogene family)
- DPYSL5 (dihydropyrimidinase like 5)
- HSPA8 (heat shock protein family A (Hsp70) member 8)
- FIZ1 (FLT3 interacting zinc finger 1)
- SLC4A8 (solute carrier family 4 member 8)
- TTN (titin)
- CA14 (carbonic anhydrase 14)
- CAMK2D (calcium/calmodulin dependent protein kinase II delta)
- PCBP1 (poly(rC) binding protein 1)
- ARAP2 (ArfGAP with RhoGAP domain, ankyrin repeat and PH domain 2)
- SCN3A (sodium voltage-gated channel alpha subunit 3)
- PIAS1 (protein inhibitor of activated STAT 1)
- TUBB4B (tubulin beta 4B class IVb)
- HDAC9 (histone deacetylase 9)
- VIM (vimentin)
- PCDH15 (protocadherin related 15)
- LARS1 (leucyl-tRNA synthetase 1)
- ACTN4 (actinin alpha 4)
- STAT3 (signal transducer and activator of transcription 3)
- C4B (complement C4B (Chido/Rodgers blood group))
- MYL12A (myosin light chain 12A)
- TBC1D9B (TBC1 domain family member 9B)
- RAB5C (RAB5C, member RAS oncogene family)
- SMC2 (structural maintenance of chromosomes 2)
- ADCY3 (adenylate cyclase 3)
- PKD1L3 (polycystin 1 like 3, transient receptor potential channel interacting)
- HSPB1 (heat shock protein family B (small) member 1)
- RRBP1 (ribosome binding protein 1)
- HSP90AA1 (heat shock protein 90 alpha family class A member 1)
- NPM1 (nucleophosmin 1)
- EIF4A2 (eukaryotic translation initiation factor 4A2)
- VASN (vasorin)
- TRIM21 (tripartite motif containing 21)
- FADD (Fas associated via death domain)
- CAMK2B (calcium/calmodulin dependent protein kinase II beta)
- HSPD1 (heat shock protein family D (Hsp60) member 1)
- CCT2 (chaperonin containing TCP1 subunit 2)
- UBA52 (ubiquitin A-52 residue ribosomal protein fusion product 1)
- FUBP3 (far upstream element binding protein 3)
- IL20 (interleukin 20)
- DSP (desmoplakin)
- HSP90AB1 (heat shock protein 90 alpha family class B member 1)
- PCBP3 (poly(rC) binding protein 3)
- EIF4B (eukaryotic translation initiation factor 4B)
- SYNE1 (spectrin repeat containing nuclear envelope protein 1)
- KARS1 (lysyl-tRNA synthetase 1)
- NUMBL (NUMB like endocytic adaptor protein)
- LYZ (lysozyme)
- HK1 (hexokinase 1)
- HSPA6 (heat shock protein family A (Hsp70) member 6)
- UBQLN1 (ubiquilin 1)
- HSPA5 (heat shock protein family A (Hsp70) member 5)
- TUBA1C (tubulin alpha 1c)
- THOC6 (THO complex subunit 6)
- HHIPL1 (HHIP like 1)
- TOP2A (DNA topoisomerase II alpha)
- HSPA2 (heat shock protein family A (Hsp70) member 2)
- DARS1 (aspartyl-tRNA synthetase 1)
- ACTG2 (actin gamma 2, smooth muscle)
- TUBB (tubulin beta class I)
- FLACC1 (flagellum associated containing coiled-coil domains 1)
